# inner medullary collecting duct development

Organism: Homo sapiens
Source: Gene Ontology annotations
Aspect: biological process
Evidence codes: IEA electronic annotation; ISS sequence or structural similarity

The process whose specific outcome is the progression of the inner medullary collecting duct over time, from its formation to the mature structure. The inner medullary collecting duct is the portion of the collecting duct that lies in the renal inner medulla.

Genes annotated directly (2):
- DACT2 (dishevelled binding antagonist of beta catenin 2): involved in, ISS; IEA
- WNT7B (Wnt family member 7B): involved in, ISS

Identifier: GO:0072061
Parent terms: is a collecting duct development
